Gene list: endosome to pigment granule transport
Species: Homo sapiens
Database: Harmonizome dataset GO Biological Process Annotations 2023
Description: The directed movement of substances from endosomes to pigment granules. (Gene Ontology, GO_0043485)
Link: http://amigo.geneontology.org/amigo/term/GO_0043485
Set type: biological process
Association: gene-biological process associations from curated gene annotations
Measurement: association by literature curation

Genes (9):
- AP1G1 (adaptor related protein complex 1 subunit gamma 1)
- AP1M1 (adaptor related protein complex 1 subunit mu 1)
- AP3D1 (adaptor related protein complex 3 subunit delta 1)
- BLOC1S3 (biogenesis of lysosomal organelles complex 1 subunit 3)
- BLOC1S5 (biogenesis of lysosomal organelles complex 1 subunit 5)
- BLOC1S6 (biogenesis of lysosomal organelles complex 1 subunit 6)
- CD63 (CD63 molecule)
- RAB32 (RAB32, member RAS oncogene family)
- RAB38 (RAB38, member RAS oncogene family)
